GO term: regulation of atrial cardiac muscle cell action potential
Species: Homo sapiens
Database: Gene Ontology annotations
Description: Any process that modulates the frequency, rate or extent of action potential creation, propagation or termination in an atrial cardiac muscle cell contributing to the regulation of its contraction. This typically occurs via modulation of the activity or expression of voltage-gated ion channels.
Identifier: GO:0098910
Parent terms: is a regulation of cardiac muscle cell contraction; is a regulation of cardiac muscle cell action potential; is a regulation of cardiac conduction
Regulates: regulates atrial cardiac muscle cell action potential
Child terms with annotated genes: positive regulation of atrial cardiac muscle cell action potential (1)
Aspect: biological process
Evidence codes: IMP mutant phenotype

Genes annotated directly (3):
- RYR2 (ryanodine receptor 2): involved in, IMP PMID:17875969
- ANK2 (ankyrin 2): involved in, IMP PMID:12571597
- GJA5 (gap junction protein alpha 5): involved in, IMP PMID:23348765

Further genes annotated to more specific terms (1):
- TRPM4 (transient receptor potential cation channel subfamily M member 4)
